microRNA set: CTP salvage (GO:0044211)
Species: Mus musculus
Database: miEAA, GO Annotations indirect mature

microRNAs (1):
mmu-miR-297a-5p
